Experiment (factor, cell type, genome): IRF4 GM12878 HG19
Species: Homo sapiens
Database: ChEA3, ENCODE ChIP-seq library
Content: genes bound by the factor in one ENCODE ChIP-seq experiment

Putative targets (1716):
AAAS, AAGAB, AARS2, ABCA17P, ABCA3, ABCB7, ABCD2, ABHD17B, ABI3, ABT1, ACBD6, ACOX3, ACP2, ACSS1, ACTA2, ACTR3, ADAM28, ADARB2, ADAT2, ADGRE5, ADSL, AFF3, AFG1L, AFG2B, AGBL5,
AHCYL1, AIM2, AKAP13, AKIRIN2, AKR1B15, ALG10, ALG10B, ALKBH2, ALKBH5, ALKBH8, AMMECR1L, AMZ2, ANAPC1, ANAPC13, ANG, ANGPTL6, ANKRD13A, ANKRD13C, ANKRD13C-DT, ANKRD20A1, ANKRD20A11P, ANKRD20A2P, ANKRD20A3P, ANKRD20A4P, ANKRD20A5P,
ANKRD36, ANKRD36B, ANO8, ANP32E, AP1G1, AP3S1, AP3S2, AP4B1, AP4E1, APEX1, APH1A, APOBEC3B, APOBEC3C, APOBEC3D, APOBEC3F, APOBEC3G, APOL2, AQP7P1, AQP7P3, AQR, ARB2BP, ARF6, ARHGAP1, ARHGAP11A, ARHGAP15,
ARHGAP30, ARHGEF35, ARHGEF5, ARID1A, ARID3B, ARIH2, ARL1, ARL17A, ARL5B, ARL6IP6, ARMC5, ARMC8, ARPC3, ARSG, ASAH2B, ASB2, ASH1L, ASPHD2, ASXL1, ATAD2, ATAD2B, ATF4, ATF5, ATF6, ATG12,
ATG3, ATM, ATP10D, ATP1A1-AS1, ATP5MC2, ATP5ME, ATP5PF, ATPAF2, ATR, ATXN2L, AURKAIP1, AZI2, B2M, B3GALNT2, B3GAT3, B3GNT2, BABAM2, BANF1, BANK1, BANP, BAZ2A, BCCIP, BCL2A1, BDP1, BHLHE40,
BIRC2, BIRC3, BIRC6, BLZF1, BMS1, BMS1P1, BMS1P4, BNIP1, BOLA1, BOLA2, BOLA2B, BORCS8, BORCS8-MEF2B, BPTF, BRCA2, BRF2, BRIX1, BRK1, BTD, BTN2A3P, BUB1, BYSL, C1D, C2CD5, CA13,
CAB39L, CALCOCO2, CALM1, CALM2, CAMK2D, CAMKMT, CAMTA2, CAP1, CAPN10, CAPS2, CARD8, CARD8-AS1, CARF, CASP6, CASP8, CASTOR2, CASTOR3P, CAVIN3, CBLL1, CCAR2, CCDC107, CCDC121, CCDC134, CCDC142, CCDC144A,
CCDC144BP, CCDC144CP, CCDC146, CCDC157, CCDC163, CCDC59, CCDC77, CCDC90B, CCL3, CCL3L1, CCL3L3, CCL4, CCL4L1, CCL4L2, CCNC, CCNI, CCNL1, CCR1, CCR5, CCT2, CCT3, CCT4, CCT6A, CCZ1B, CD164,
CD28, CD2BP2, CD300A, CD38, CD55, CD68, CD74, CD79A, CDC42SE1, CDC73, CDCA2, CDK11A, CDK11B, CDK12, CDK13, CDK16, CDK19, CDK5RAP1, CDKAL1, CDKL3, CDON, CENPN, CENPP, CENPU, CEP120,
CEP19, CEP290, CEP44, CEP57, CEP63, CEP95, CFP, CHCHD2, CHD1L, CHEK2, CHMP3, CHMP4A, CHP1, CIITA, CLDN1, CLDN12, CLEC17A, CLEC2D, CLEC7A, CLK1, CLN5, CLTC, CMPK2, CNOT1, COASY,
COG3, COMMD10, COMMD2, COMMD9, COPG1, COPS2, COPS4, COPS7B, COQ4, COQ8B, CORO1C, COX16, COX7A2, CPPED1, CPSF4, CRKL, CRLF2, CSTF2T, CT45A2, CT45A3, CT45A5, CTDSPL2, CTNNB1, CTRB1, CUEDC2,
CUL2, CUL4A, CUTA, CWC25, CXCR3, CXXC1, CYB5D1, CYB5R4, CYBA, CYCS, CYP20A1, CYP4V2, CYTOR, DANCR, DAP3, DAPP1, DARS1, DCAF6, DCAF7, DCAF8, DCLRE1A, DCLRE1B, DCLRE1C, DCP1A, DCP1B,
DCP2, DCTN5, DDA1, DDIT4, DDTL, DDX11, DDX11L10, DDX11L2, DDX12P, DDX18, DDX19A, DDX20, DDX23, DDX39B, DDX3X, DDX5, DDX51, DDX55, DDX60, DEF6, DENND4A, DENND4B, DGUOK, DHRS13, DHRS4L2,
DHX33, DHX58, DHX8, DISC1, DMAP1, DNAAF10, DNAH7, DNAJB12, DNAJB4, DNAJC11, DNAJC16, DNAJC2, DNAJC25, DNAJC25-GNG10, DNASE1L3, DNASE2, DNM2, DNPEP, DNTTIP2, DOK2, DOP1A, DPM1, DPP4, DPP8, DPP9,
DPY19L4, DPY30, DR1, DRG2, DSCR9, DSTYK, DTWD1, DTX2, DTX3L, DTX4, DUSP12, DUSP22, DUX4L4, DXO, DYNC2I1, EARS2, EBAG9, EBI3, EBLN3P, ECHDC1, EEA1, EED, EEF1A1, EEF1AKMT3, EEF2KMT,
EFCAB7, EFR3A, EGR1, EHBP1L1, EHMT1, EIF1AD, EIF2A, EIF2AK3, EIF2B3, EIF2B4, EIF2S3, EIF3C, EIF3CL, EIF3E, EIF3F, EIF4E, EIF4E2, EIF4ENIF1, ELF1, ELL3, ELMO1, ELOC, EMC3, EMC4, EME2,
EMG1, EMP3, ENDOV, EPB41L4A-AS1, EPSTI1, ERAP1, ERCC6L2-AS1, ERH, ERI1, ERLIN2, ERN1, ESF1, EVL, EXD1, EXD2, EXOC3L4, EXOSC8, FAH, FAHD1, FAHD2B, FAM110A, FAM114A2, FAM133B, FAM185A, FAM234A,
FAM27B, FAM27C, FAM53C, FAM66B, FAM76B, FAM86B1, FAM86B2, FAM86C1P, FAM86C2P, FAM86DP, FAM86EP, FAM86FP, FAM86HP, FAM90A1, FAS, FBXL19-AS1, FBXL9P, FBXO4, FBXO8, FBXW2, FCER2, FCGR2B, FCGR2C, FCHSD2, FCRL5,
FCRLA, FDXACB1, FEM1A, FEM1B, FGD2, FGF7P3, FGF7P6, FOXD2, FOXD4L1, FOXJ3, FRA10AC1, FRG1, FSD1L, FSIP1, FTO, FUS, FYCO1, FZR1, GABPA, GABPB1, GABPB1-IT1, GABPB2, GADD45B, GALK2, GAPVD1,
GARS1, GAS5, GATB, GATC, GBA1, GBE1, GBP4, GBP6, GCNT1, GCSAM, GEM, GEMIN5, GFM2, GGNBP2, GH1, GIN1, GINS3, GIPR, GLOD4, GLRX5, GMPR2, GNB2, GNG2, GNGT2, GNS,
GOLGA3, GOLIM4, GOLM2, GORASP2, GOSR2, GPALPP1, GPATCH8, GPHN, GPHRA, GPHRB, GPKOW, GPN1, GPN3, GPR18, GPR55, GRAP, GRAPL, GRPEL2, GRWD1, GSTA4, GSTCD, GTF2F1, GTF2H1, GTF2H2, GTF2H2B,
GTF2H2C, GTF2H2C_2, GTF2IP1, GTF2IRD2, GTF2IRD2B, GTF3C3, GTF3C5, GTPBP3, GTSE1, GUK1, GUSBP1, GUSBP11, GUSBP2, GUSBP3, GUSBP4, GUSBP9, H2AB1, H2AB2, H2AB3, H2AC11, H2AC12, H2AC13, H2AC14, H2AC15, H2AC16,
H2AC17, H2AC18, H2AC20, H2AC25, H2AC6, H2BC10, H2BC11, H2BC12, H2BC13, H2BC14, H2BC15, H2BC17, H2BC18, H2BC21, H2BC26, H2BC4, H2BC5, H2BC6, H2BC9, H2BP1, H3-3B, H3C10, H3C13, H3C14, H3C15,
H3C7, H4C11, H4C12, H4C14, H4C15, H4C2, H4C3, H4C8, HACD2, HACL1, HACL2, HAGH, HAX1, HCG11, HDAC2, HELQ, HERC1, HERC2, HERC2P2, HERC2P3, HERC6, HERPUD1, HEXA, HIGD2A, HILPDA,
HINT3, HLA-DRB5, HLA-E, HMGN4, HNF1B, HNRNPA0, HNRNPA1L2, HNRNPD, HNRNPH3, HNRNPK, HNRNPUL1, HNRNPUL2, HNRNPUL2-BSCL2, HPS5, HSCB, HSD17B7, HSD17B7P2, HSDL2, HSP90AB1, HSPA13, HSPA4, HSPA6, HSPD1, HSPE1, HSPE1-MOB4,
HTR5A, HYCC2, ICAM1, IFI6, IFIH1, IFITM1, IFITM2, IFT38, IGFLR1, IGHMBP2, IL12A, IL12RB1, IL21R, IL23R, IL2RB, IL4I1, IL6ST, IL7, ILF2, ILF3, INKA2, INO80, INO80B, INO80B-WBP1, INTS10,
INTS12, INTS2, INTS5, IPO4, IPPK, IQCH, IQGAP2, IRF7, IRF9, ISG20, ISY1, ISY1-RAB43, ITFG2, ITGAL, ITGB3BP, ITGB7, ITGB8, ITPKC, IVNS1ABP, JAK2, JMJD4, JMJD8, JPX, KANSL3, KAT5,
KBTBD4, KBTBD6, KBTBD7, KCTD5, KCTD9, KDM1A, KDM3A, KDM5A, KDM5C, KDSR, KHDC4, KIAA0586, KIAA1586, KIF13A, KIF18B, KIF22, KIF9, KLHDC9, KLHL12, KLHL18, KLHL20, KLHL6, KLKP1, KNL1, KPNB1,
KRR1, KRTCAP2, KSR1, LAMTOR5, LASP1, LEO1, LGALS9, LGALS9B, LGALS9C, LIAS, LILRB1, LINC00115, LINC00240, LINC00339, LINC00526, LINC00891, LINC01138, LIPT1, LNP1, LNPEP, LONP2, LPXN, LRP6, LRR1, LRRC59,
LRSAM1, LSG1, LSM14A, LSP1, LUC7L2, LY75, LY75-CD302, LY86, LY9, LYPLAL1, LZIC, MACC1, MAF1, MAGOHB, MAK, MALAT1, MAN2C1, MANBAL, MAP1LC3B2, MAP3K8, MAPK1, MAPK14, MAPKBP1, MARCHF7, MAT2A,
MBLAC2, MBTD1, MBTPS2, MCEE, MCM3, MDC1, MDH1, MDH2, MDN1, MED15, MED18, MED20, MED22, MED23, MED4, MEF2A, MEIG1, MEIS2, MEMO1, MEOX1, MEPCE, METTL1, METTL21A, METTL2A, METTL2B,
MFAP3, MGAT1, MGAT5, MGRN1, MINK1, MIR1184-1, MIR1184-2, MIR1184-3, MIR128-1, MIR1324, MIR155HG, MIR1914, MIR196A1, MIR3175, MIR3180-1, MIR3180-2, MIR3180-3, MIR3180-4, MIR3180-5, MIR3184, MIR3202-1, MIR3648-1, MIR3662, MIR3945, MIR423,
MIR4322, MIR4449, MIR4462, MIR4485, MIR4493, MIR4519, MIR4521, MIR4530, MIR4638, MIR4645, MIR4727, MIR4734, MIR4767, MIR623, MIR647, MIR663A, MITD1, MLEC, MLLT11, MMACHC, MNAT1, MOB4, MOCS3, MORC3, MPC2,
MPHOSPH10, MRM3, MRPL16, MRPL20, MRPL21, MRPL30, MRPL39, MRPL40, MRPL42, MRPL44, MRPL45, MRPL45P2, MRPL54, MRPL57, MRPS15, MRPS17, MRPS18C, MRPS23, MRPS31, MRPS34, MS4A1, MS4A7, MSC, MSRB1, MST1,
MST1P2, MSTO1, MSTO2P, MTERF4, MTF2, MTFR2, MTIF2, MTMR4, MTMR9, MTOR, MTRF1, MTRNR2L1, MTRNR2L10, MTRNR2L2, MTRNR2L6, MTRNR2L8, MTTP, MX2, MYCBP2, MYLK-AS1, MYO16, MZB1, MZF1, N4BP2L2, NAA38,
NADK, NAIP, NAPA, NAPSB, NAT10, NBN, NBPF10, NBPF11, NBPF15, NBPF9, NCBP2, NCF1, NCF1B, NCF1C, NCF2, NCF4, NDUFAF1, NDUFB3, NDUFC2, NDUFC2-KCTD14, NDUFS3, NDUFS7, NEAT1, NEDD8, NEDD8-MDP1,
NEDD9, NEK8, NFE2L1, NFKB1, NFKBIA, NFKBIZ, NFYC, NHLRC2, NIBAN3, NIF3L1, NKIRAS1, NKTR, NME1, NME1-NME2, NME2, NME7, NMNAT1, NOC4L, NOL10, NOL12, NOL8, NOMO1, NOMO2, NOMO3, NOP16,
NOP2, NOSIP, NOTCH2, NOTCH2NLA, NPAT, NPIPB3, NR1H2, NR1H3, NR3C1, NRDC, NSA2, NSL1, NSMCE2, NSMCE3, NSRP1, NSUN5, NSUN5P1, NSUN5P2, NUBPL, NUCKS1, NUDT15, NUDT17, NUDT9, NUF2, NUFIP1,
NUFIP2, NUP107, NUP153, NUP35, NUP54, NUP62, NUS1, NVL, OAS1, OAS3, OASL, OCIAD1, OGFOD2, OGT, OR2T2, OR2T35, ORAI3, ORMDL2, OSGEP, OTUD4, P2RY8, P4HB, P4HTM, PACC1, PAFAH2,
PAK1, PALB2, PARG, PARK7, PARP10, PARP8, PARP9, PAXBP1, PBX2, PCCA, PCID2, PCM1, PCYT1A, PDCD1LG2, PDCD6, PDE12, PDE4A, PDE6D, PDLIM2, PDXDC1, PDXDC2P, PEA15, PEX12, PEX13, PEX3,
PFAS, PGBD2, PGBD4, PGM5P2, PHB2, PHF11, PHLPP1, PHTF1, PIGB, PIGC, PIGG, PIGL, PIGO, PIGX, PIK3CA, PIK3R1, PIK3R3, PILRA, PILRB, PJA2, PKD1, PKIG, PLEKHM1P1, PLS1, PLSCR1,
PMAIP1, PMFBP1, PMS2P1, PMS2P2, PMS2P4, PMS2P5, PMVK, PNISR, PNN, PNO1, PNPT1, PNRC2, POC5, POLD4, POLDIP3, POLG, POLI, POLR1B, POLR1F, POLR2H, POLR2J, POLR2J2, POLR2J3, POLR2J4, POLR2M,
POLR3B, POLR3E, POLR3G, POM121, POM121C, POMP, POMZP3, POP7, PPA2, PPCS, PPFIBP1, PPFIBP2, PPIH, PPIL1, PPIL3, PPIP5K1, PPOX, PPP1CB, PPP1R35, PPP4R3A, PPP5C, PPP6R1, PRDM4, PREPL, PRIM2,
PRKRIP1, PRMT3, PRMT5, PRPF18, PRPF31, PRR11, PRRG2, PSIP1, PSMB3, PSMB4, PSMB7, PSMB8, PSMD4, PSMD6, PSMD7, PSME3, PSPH, PTCD1, PTK6, PTPN13, PTPN22, PUDP, PVT1, PWP1, PYCR3,
RAB18, RAB30, RAB33B, RAB5A, RAB7A, RABGGTA, RABL2A, RABL2B, RAD1, RAD23A, RAD52, RALGAPA1, RANBP2, RARS1, RASA4, RBBP5, RBKS, RBL1, RBM22, RBM25, RBM28, RBPJ, RBSN, RC3H2, RCAN1,
RCC1, REXO1L1P, RFC1, RFC2, RFK, RFX1, RFX3, RFX5, RFXANK, RGPD5, RGPD6, RGPD8, RGS1, RGS14, RGS5, RHBDD1, RHOF, RHOH, RIC8B, RIF1, RIMBP3B, RIN1, RINT1, RLN1, RMI1,
RMND5A, RMRP, RNASE4, RNASE6, RNF123, RNF139, RNF168, RNF187, RNF224, RNF34, RNF6, RNPS1, RNU11, RNU12, RNU4ATAC, RO60, RPA2, RPF2, RPGRIP1L, RPIA, RPL10A, RPL11, RPL12, RPL15, RPL18,
RPL18A, RPL21, RPL21P28, RPL22, RPL22L1, RPL23, RPL23AP53, RPL23AP7, RPL24, RPL26, RPL27, RPL27A, RPL29, RPL3, RPL31, RPL36, RPL37, RPL37A, RPL38, RPL4, RPL5, RPL6, RPL7A, RPL9, RPLP2,
RPS12, RPS13, RPS14, RPS15, RPS15A, RPS16, RPS17, RPS19, RPS2, RPS26, RPS27L, RPS29, RPS3A, RPS6, RPS7, RPS9, RRM2B, RRN3, RRN3P2, RRN3P3, RRP7A, RRS1, RTTN, RUFY4, RUMY2,
RUNX1, RUNX3, RWDD1, S100PBP, S1PR2, SACM1L, SAP30L, SAP30L-AS1, SAR1B, SARNP, SBDS, SBDSP1, SCAF11, SCAMP1, SCAND1, SCARNA16, SCARNA2, SCIMP, SCYL3, SDHAP1, SEC11A, SEC13, SEC14L1, SEC22B, SEC22C,
SEC23B, SELPLG, SEMA6A, SEPTIN7P2, SEPTIN7P9, SERBP1, SERF1A, SERF1B, SERF2, SERP1, SETD1A, SETD5, SETDB2, SF3A1, SF3A3, SF3B5, SFI1, SFSWAP, SFT2D1, SFT2D3, SGTA, SH2D3C, SH3BGRL3, SH3TC1, SHARPIN,
SHF, SHQ1, SIGLEC10, SIKE1, SIRT6, SKA1, SKA2, SKA3, SLAMF7, SLBP, SLC15A3, SLC25A16, SLC25A23, SLC25A45, SLC25A51, SLC2A5, SLC30A5, SLC30A6, SLC33A1, SLC35A1, SLC35A5, SLC35B2, SLC35B4, SLC35E1, SLC35E2A,
SLC35E2B, SLC37A2, SLC39A13, SLC39A3, SLC39A9, SLC3A2, SLC41A3, SLC4A1AP, SLC71A2, SLC71A3P, SLC7A5, SLC7A5P1, SLC7A5P2, SLX1A, SLX1A-SULT1A3, SLX1B, SLX1B-SULT1A4, SMARCAL1, SMARCC1, SMARCD2, SMC5, SMG1, SMG5, SMG7, SMG7-AS1,
SMG8, SMG9, SMIM26, SMN1, SMN2, SNAP47, SNAR-C1, SNAR-C2, SNAR-C3, SNAR-C4, SNAR-C5, SNHG1, SNHG10, SNHG20, SNHG3, SNHG9, SNORA13, SNORA21, SNORA26, SNORA78, SNORD12C, SNORD25, SNORD26, SNORD43, SNORD74,
SNRNP70, SNRPB, SNRPB2, SNRPD3, SNRPE, SNRPG, SNTB2, SNX17, SNX5, SNX8, SOCS4, SP100, SP140, SPAG16, SPAG8, SPATA4, SPDYE6, SPG11, SPG21, SPHK2, SPNS1, SREBF2, SREK1, SRFBP1, SRGAP2B,
SRGN, SRP54, SRP68, SRSF1, SRSF7, SS18, SSBP1, ST8SIA4, STAG1, STAG3L1, STAG3L2, STAG3L3, STAG3L4, STAM2, STAT2, STAT3, STAT6, STEAP1, STEAP1B, STIM1, STOML2, STRADA, STX16, STX16-NPEPL1, STX18,
STX18-AS1, STX4, STYXL1, SUDS3, SUPT5H, SUPT7L, SUZ12, SYAP1, SYF2, SYMPK, TACO1, TAF12, TAF15, TAF1D, TARS2, TATDN3, TBC1D1, TBC1D10C, TBC1D22B, TBC1D3, TBC1D3F, TBC1D4, TBL1X, TBL3, TCAF2,
TCF12, TCF3, TCHP, TDG, TEFM, TEKT4P2, TENT4B, TESPA1, TFAM, TFDP1, TFF1, TFPT, THAP2, THG1L, THOC1, THOC3, THSD1P1, TIAL1, TICAM1, TICAM2, TIGD1, TIMM17A, TIMM22, TIMM23, TIMM9,
TIPARP, TLCD1, TLR1, TM7SF3, TM9SF2, TM9SF4, TMBIM4, TMBIM6, TMEM101, TMEM128, TMEM140, TMEM14B, TMEM156, TMEM167B, TMEM168, TMEM191B, TMEM191C, TMEM208, TMEM217, TMEM242, TMEM277P, TMEM33, TMEM39A, TMEM41A, TMEM50A,
TMEM62, TMEM79, TMTC3, TMX1, TNFRSF14, TNFRSF17, TNFSF13B, TNFSF14, TNIK, TNPO3, TOB2, TOMM22, TOMM6, TOMM70, TOP3B, TOR1AIP1, TPD52L2, TPI1P2, TPK1, TPR, TPRKB, TPTE2P1, TPTE2P6, TRA2B, TRAF6,
TRAPPC6B, TRAPPC8, TREX1, TRIAP1, TRIB1, TRIB3, TRIM21, TRIM38, TRIM46, TRIM5, TRIM69, TRIP4, TRMT1, TRMT10A, TRMT11, TRMT112, TRMT44, TRMT61B, TRPV3, TRUB2, TSC1, TSEN15, TSFM, TSG101, TSGA10,
TSLIG3B, TSPOAP1, TTC12, TTC14, TTC31, TTC32, TTC4, TUBB6, TUBGCP3, TULP3, TUT1, TVP23B, TXLNB, TXN2, TXNDC15, TXNDC9, TYW1, TYW1B, U2SURP, UBALD2, UBAP2, UBB, UBC, UBE2Q2P1, UBE2Q2P2,
UBFD1, UBL7, UBQLN1, UBR2, UCHL3, UCHL5, UFC1, UGDH, UGGT2, ULK4, UROS, USF1, USP15, USP30, USP48, USPL1, UTP18, UTP3, UTP6, VAMP5, VIRMA, VPS13B, VPS26C, VPS33A, VPS4B,
VPS72, VTA1, VTRNA1-1, VTRNA1-2, VTRNA1-3, VTRNA2-1, WASH2P, WASH5P, WASH7P, WASHC1, WASHC2A, WASHC2C, WASHC2EP, WASHC5, WASL, WBP1, WBP4, WDFY4, WDHD1, WDPCP, WDR12, WDR24, WDR36, WDR59, WDR5B,
WDR70, WDR73, WDR74, WDR75, WDR90, WTAP, WWOX, XPO6, YARS1, YDJC, YIPF2, YTHDF2, YTHDF3, YWHAQ, YY1AP1, ZBTB32, ZBTB34, ZBTB37, ZBTB45, ZBTB6, ZC2HC1A, ZC3H10, ZC3H12C, ZC3H15, ZC3H4,
ZC3H6, ZCCHC7, ZCWPW1, ZEB1, ZEB1-AS1, ZFAS1, ZFC3H1, ZFP36L1, ZFP91, ZFP91-CNTF, ZFYVE26, ZMAT3, ZMPSTE24, ZMYM5, ZMYND12, ZNF124, ZNF138, ZNF143, ZNF165, ZNF184, ZNF219, ZNF235, ZNF25, ZNF26, ZNF271P,
ZNF28, ZNF286A, ZNF286B, ZNF3, ZNF335, ZNF33A, ZNF33B, ZNF391, ZNF398, ZNF408, ZNF417, ZNF425, ZNF431, ZNF44, ZNF443, ZNF444, ZNF451, ZNF468, ZNF484, ZNF501, ZNF518A, ZNF519, ZNF548, ZNF552, ZNF566,
ZNF569, ZNF571, ZNF579, ZNF581, ZNF587, ZNF593, ZNF596, ZNF616, ZNF628, ZNF644, ZNF646, ZNF658, ZNF668, ZNF687, ZNF700, ZNF705G, ZNF717, ZNF721, ZNF770, ZNF799, ZNF808, ZNF827, ZNF843, ZNF85, ZNF850,
ZNF890P, ZNF91, ZNFX1, ZNG1A, ZNG1B, ZNG1C, ZNG1E, ZNG1F, ZNHIT3, ZNRD2, ZNRF2, ZPBP2, ZSCAN22, ZSCAN30, ZSCAN9, ZWILCH
